Organism: Schizosaccharomyces pombe
Source: Gene Ontology annotations
Aspect: biological process
Evidence codes: IBA biological aspect of ancestor; IEA electronic annotation; IMP mutant phenotype

Genes annotated directly (1):
- thi2: involved in, IMP PMID:1868574; IBA; IEA

GO term: thiazole biosynthetic process
The chemical reactions and pathways resulting in the formation of a thiazole, a five-membered heterocyclic ring structure containing a sulfur in the 1-position and a nitrogen in the 3-position.
Identifier: GO:0052837
Synonyms: thiazole anabolism; thiazole biosynthesis; thiazole formation; thiazole synthesis
Parent terms: is a sulfur compound biosynthetic process; is a thiazole metabolic process
